Organism: Homo sapiens
Source: Harmonizome dataset HPO Gene-Disease Associations
Set type: phenotype
Association: gene-phenotype associations by mapping disease genes to disease phenotypes
Measurement: association by data aggregation

Genes (10):
ACE, REN, AGT, AGTR1, FGF20, ITGA8, PAX2, RET, NPHP3, PKHD1

Gene list: facial shape deformation
Link: http://compbio.charite.de/hpoweb/showterm?id=HP:0011334
